Organism: Mus musculus
Source: Alliance of Genome Resources curated wild-type expression
Aspect: anatomical structure

Genes expressed here (41):
- Akt1 (Akt serine/threonine kinase 1): (TS19, immunohistochemistry) PMID:39555938
- Armc10 (armadillo repeat containing 10): (TS17, RNA in situ) PMID:22569362
- Armcx3 (armadillo repeat containing, X-linked 3): (TS17, RNA in situ) PMID:22569362
- Armcx5 (armadillo repeat containing, X-linked 5): (TS17, RNA in situ) PMID:22569362
- Armcx6 (armadillo repeat containing, X-linked 6): (TS17, RNA in situ) PMID:22569362
- Bmp2 (bone morphogenetic protein 2): (TS21, RNA in situ) PMID:8651889
- Crabp1 (cellular retinoic acid binding protein I): (TS15, RNA in situ) PMID:15459098
- Dct (dopachrome tautomerase): (TS19, RNA in situ) PMID:16412618; (TS19, RNA in situ) PMID:19493314
- Ednrb (endothelin receptor type B): (TS19, knock-in reporter) PMID:12812796; (TS19, RNA in situ) PMID:16412618; 2 more
- Erbb2 (erb-b2 receptor tyrosine kinase 2): (TS21, immunohistochemistry) PMID:42060361
- Ets1 (Ets proto-oncogene 1, transcription factor): (TS18, RNA in situ) PMID:8179996
- Fbl (fibrillarin): (TS22, RNA in situ) PMID:35041640
- Foxj3 (forkhead box J3): (TS17, RNA in situ) PMID:15366017
- Foxl2 (forkhead box L2): (TS22, knock-in reporter) PMID:38517962
- Gpnmb (glycoprotein (transmembrane) nmb): (TS19, RNA in situ) PMID:19493314
- Hand1 (heart and neural crest derivatives expressed 1): (TS17, knock-in reporter) PMID:31366290
- Hnf1b (HNF1 homeobox B): (TS15, knock-in reporter) PMID:10518496
- Hoxb5 (homeobox B5): (TS17, immunohistochemistry) PMID:1292750
- Hoxd1 (homeobox D1): (TS17, RNA in situ) PMID:1356009
- Jun (Jun proto-oncogene, AP-1 transcription factor subunit): (TS19, immunohistochemistry) PMID:10230788
- Kit (Kit proto-oncogene receptor tyrosine kinase): (TS19, RNA in situ) PMID:19493314
- Mafb (MAF bZIP transcription factor B): (TS21, RNA in situ) PMID:20436469
- Mitf (melanogenesis associated transcription factor): (TS19, RNA in situ) PMID:19493314; (TS20, RNA in situ) PMID:9510032; 2 more
- Mki67 (antigen identified by monoclonal antibody Ki 67): (TS19, immunohistochemistry) PMID:39555938
- Ngfr (nerve growth factor receptor (TNFR superfamily, member 16)): (TS21, immunohistochemistry) PMID:17362911
- Nhp2 (NHP2 ribonucleoprotein): (TS15, RNA in situ) PMID:41803115
- Nrp1 (neuropilin 1): (TS15, RNA in situ) PMID:32984348; (TS17, RNA in situ) PMID:32984348
- Pax3 (paired box 3): (TS19, knock-in reporter) PMID:15132998
- Pdgfra (platelet derived growth factor receptor, alpha polypeptide): (TS20, immunohistochemistry) PMID:19135046
- Pmel (premelanosome protein): (TS20, RNA in situ) PMID:39555938; (TS19, RNA in situ) PMID:23333945; 2 more
- Ptpn12 (protein tyrosine phosphatase, non-receptor type 12): (TS14, RNA in situ) PMID:17070019
- Ret (ret proto-oncogene): (TS20, knock-in reporter) PMID:17362911
- Septin9 (septin 9): (TS14, RNA in situ) PMID:12039034
- Slc45a2 (solute carrier family 45, member 2): (TS19, RNA in situ) PMID:19493314
- Sox10 (SRY (sex determining region Y)-box 10): (TS19, knock-in reporter) PMID:16412618; (TS19, knock-in reporter) PMID:23333945; 5 more
- Sox9 (SRY (sex determining region Y)-box 9): (TS21, RNA in situ) PMID:41459809
- Tbx2 (T-box 2): (TS22, RNA in situ) PMID:11726608
- Tfap2a (transcription factor AP-2, alpha): (TS14, immunohistochemistry) PMID:8622766; (TS15, RNA in situ) PMID:20175189
- Tgfb1 (transforming growth factor, beta 1): (TS17, RNA in situ) PMID:2015789
- Tyr (tyrosinase): (TS19, RNA in situ) PMID:19493314
- Unc5c (unc-5 netrin receptor C): (TS19, RNA in situ) PMID:12351186

Further genes annotated to more specific terms (242):
Dtna, H1f10, Ntrk3, Arl13b, Lbx1, Dnmt3b, Tbx1, Maf, Plagl1, Fbln5, Trio, Igfbp5, Rbp1, Vps36, Cxcl12, Tyrp1, Kctd11, Ascl1, Efemp1, Mapk1, Nhlh1, Gjb3, Chmp1a, Exo1, Zeb2,
Mycn, Uhrf1, Pou4f1, Kif13a, Mef2d, Ltbp1, Myh9, Hoxa3, Gpc4, Pias2, Ptch1, Frzb, Myh10, Gli2, Clspn, Yap1, Hand2, Hoxb3os, Hgs, Hoxb3, Fn1, Hexim1, Eif3e, Neurod4, Smad1,
Smad9, B3gat1, Sall1, Zfp422, Egr2, Nr2f1, Gbx1, Rspo3, Alx3, Ist1, Daam1, Epha4, Ranbp1, Cdt1, Cdh6, Dusp6, Mapk3, Lef1, Gask1b, Dlx2, Gli1, Dlx5, Six1, Tcf12, Yaf2,
Vps25, Foxd1, Irf6, Sall3, Foxd3, Shc3, Neurod1, Chmp4b, Mkx, Pbx1, Wnt5a, Dach1, Ercc6l, Hoxb2, Pdcd6ip, Msx2, Chrdl1, Fgf17, Plpp3, Pappa, Lhx6, Bmpr1b, Hoxb1, Hoxa2, Rarb,
Cfl1, Ociad1, Axin2, Dlx3, Dlx1, Gsc, Tubb3, Cdx1, Tgfbi, Nes, Nav1, Lmx1b, Gtf2ird1, Dock6, Rara, Notch1, Traf4, Pkd1, Nkx3-2, Ednra, En1, Tfap2c, Kcne5, Gja1, Shh,
Cdh19, Gal, Twist1, Foxo1, Apex1, Rarg, Itga4, Scube3, Or52e19b, Epha2, Adh7, Inka2, Phox2b, Msx1, Ntf3, Flrt2, Fgf8, Neurog2, Crkl, Wfdc1, Rfc1, Rpsa, Crabp2, Chaf1b, Atf4,
Myh6, Tfap2b, Lpar1, Vps37a, Gli3, Nnat, Timeless, Mapk14, Neurog1, Vps4a, Vps4b, Dscam, Sf3b4, Cd44, Lgi4, Dact1, Hes1, Sox8, Casp3, Ntrk2, Tgfbr2, Rad18, Cyp17a1, Eme1, Chmp7,
Snai2, Cyp26a1, Inka1, Smad5, Zic1, Cited1, Hoxc8, Chmp6, Bmp4, Wnt1, Nhlh2, Erbb3, Grk2, Lifr, Lmo4, Htr2b, Foxf2, Gadd45a, Slc19a1, Bmper, Ahnak, Nefl, Mef2a, Hsp90aa1, Nfe2l1,
Hira, Cyp11a1, Adamts9, Erg, Runx2, Crk, Zic2, Wwox, Six2, Ihh, Myc, Nrg1, Alx4, Plxna2, Enah, Ror1, Mmp17, Tcf7, Chek1, Cxcr4, Ctnnb1, Sp4, Etv5, Smo, Gap43,
Tes, Nog, Chmp2b, Tmsb4x, Snai1, Lhx8, Col2a1, Mef2c, Tgfb2, Th, Ofcc1, Ephb2, Metrn, Rdh1, Nrp2, En2, Mdm2

Structure: mesenchyme derived from neural crest
Identifier: EMAPA:32735
Parent terms: is a embryo mesenchyme
Child terms with annotated genes: head mesenchyme derived from neural crest (117); trunk mesenchyme derived from neural crest (49); tail mesenchyme derived from neural crest (14); branchial arch mesenchyme derived from neural crest (65); migrating neural crest (155)
